GUCA2A (Homo sapiens): relations recorded in MSigDB transcription factor motif sets

GUCA2A has its expression controlled by GATA1; GATA3; HNF1A; LMO2.